Gene set: SNU-283
Species: Homo sapiens
Database: Harmonizome dataset COSMIC Cell Line Gene CNV Profiles
Description: cell line derived from large_intestine (Cancer Cell Line Encyclopedia)
Set type: cell line
Association: gene-cell line associations by copy number variation of gene across cell lines
Measurement: copy number variation by microarray

High copy number (1):
MIR4509-1

Low copy number (54):
- ACTRT1 (actin related protein T1)
- SNORA51 (small nucleolar RNA, H/ACA box 51)
- MAN2A1 (mannosidase alpha class 2A member 1)
- LOC100289673
- PJA2 (praja ring finger ubiquitin ligase 2)
- SLC25A46 (solute carrier family 25 member 46)
- TMEM232 (transmembrane protein 232)
- FBXL17 (F-box and leucine rich repeat protein 17)
- SNORD65 (small nucleolar RNA, C/D box 65)
- KRT16P3 (keratin 16 pseudogene 3)
- SLC47A2 (solute carrier family 47 member 2)
- LGALS9B (galectin 9B)
- PIGL (phosphatidylinositol glycan anchor biosynthesis class L)
- SNORD49B (small nucleolar RNA, C/D box 49B)
- MIR1288 (microRNA 1288)
- CENPV (centromere protein V)
- ZNF287 (zinc finger protein 287)
- KRT16P2 (keratin 16 pseudogene 2)
- FAM106C (family with sequence similarity 106 member C)
- UBB (ubiquitin B)
- CCDC144A (coiled-coil domain containing 144A)
- TNFRSF13B (TNF receptor superfamily member 13B)
- TRPV2 (transient receptor potential cation channel subfamily V member 2)
- ZNF624 (zinc finger protein 624)
- SNORD49A (small nucleolar RNA, C/D box 49A)
- AKAP10 (A-kinase anchoring protein 10)
- LOC100287072 (ribosomal protein S6 kinase B1 pseudogene)
- CDRT15L2 (CMT1A duplicated region transcript 15 like 2)
- ALDH3A1 (aldehyde dehydrogenase 3 family member A1)
- NCOR1 (nuclear receptor corepressor 1)
- USP32P1 (ubiquitin specific peptidase 32 pseudogene 1)
- ULK2 (unc-51 like autophagy activating kinase 2)
- CCDC144CP (coiled-coil domain containing 144C, pseudogene)
- CCDC144NL (CCDC144A N-terminal like (pseudogene))
- TMEM11 (transmembrane protein 11)
- LINC01563 (long independently transcribed non-coding RNA 1563)
- MAP2K3 (mitogen-activated protein kinase kinase 3)
- DHRS7B (dehydrogenase/reductase 7B)
- KCNJ12 (potassium inwardly rectifying channel subfamily J member 12)
- SPECC1 (sperm antigen with calponin homology and coiled-coil domains 1)
- USP22 (ubiquitin specific peptidase 22)
- FLJ36000 (uncharacterized FLJ36000)
- LINC02693 (long independently transcribed non-coding RNA 2693)
- UBBP4 (ubiquitin B pseudogene 4)
- FAM27E5 (family with sequence similarity E5)
- MTRNR2L1 (MT-RNR2 like 1 (pseudogene))
- SHISA6 (shisa family member 6)
- MIR744 (microRNA 744)
- ZNF18 (zinc finger protein 18)
- DNAH9 (dynein axonemal heavy chain 9)
- MAP2K4 (mitogen-activated protein kinase kinase 4)
- OR2T34 (olfactory receptor family 2 subfamily T member 34)
- OR2T11 (olfactory receptor family 2 subfamily T member 11)
- OR2T10 (olfactory receptor family 2 subfamily T member 10)
